Structure: caudal urogenital sinus epithelium
Species: Mus musculus
Database: Alliance of Genome Resources curated wild-type expression
Identifier: EMAPA:30882
Parent terms: is a epithelium of urogenital sinus; part of caudal urogenital sinus
Aspect: anatomical structure

Genes expressed here (2):
- Cdh1 (cadherin 1): (TS20, immunohistochemistry) PMID:25968320
- Trp63 (transformation related protein 63): (TS20, immunohistochemistry) PMID:25968320
